Disease: immunodeficiency 54
Species: Caenorhabditis elegans
Database: Alliance of Genome Resources disease annotations
Description: A NK cell deficiency characterized by severe intra- and extrauterine growth retardation, microcephaly, decreased numbers of CD56(dim) natural killer cells, adrenal insufficiency, and recurrent viral infections that has material basis in homozygous or compound heterozygous mutation in the MCM4 gene on chromosome 8q11.21.
Identifier: DOID:0111967
Synonyms: familial isolated natural killer cell deficiency; IMD54; natural killer cell and glucocorticoid deficiency with DNA repair defect; NKCD; NKGCD; primary immunodeficiency due to MCM4 deficiency
Parent terms: is a autosomal recessive disease; is a NK cell deficiency; is a DNA Repair-Deficiency Disorders
Evidence codes: IEA electronic annotation

Associated genes (1):
- mcm-4 (DNA replication licensing factor mcm-4): implicated via orthology, IEA based on MCM4 (Hsa)
